# PMC7738607 F2

Organism: Homo sapiens
Source: Enrichr library PFOCR Pathways 2023
Set type: genes read from a pathway figure of a published paper
Resource: https://pfocr.wikipathways.org/

Genes (15):
- TNF (tumor necrosis factor)
- IL23R (interleukin 23 receptor)
- SYK (spleen associated tyrosine kinase)
- STAT3 (signal transducer and activator of transcription 3)
- NLRP3 (NLR family pyrin domain containing 3)
- MAK (male germ cell associated kinase)
- CXCL8 (C-X-C motif chemokine ligand 8)
- IL22B
- EGF (epidermal growth factor)
- IL22 (interleukin 22)
- CXCL1 (C-X-C motif chemokine ligand 1)
- CARD9 (caspase recruitment domain family member 9)
- IFNG (interferon gamma)
- IL17RA (interleukin 17 receptor A)
- EGFR (epidermal growth factor receptor)

Study: PMC7738607
